# POU2AF1 (POU class 2 homeobox associating factor 1)

Organism: Homo sapiens
Source: ChEA3 tissue library, muscle
Content: genes co-expressed with the factor in samples of this tissue

Co-expressed genes (300):
LRRK1, POTEC, CCDC122, KLRD1, MAB21L3, IYD, HHLA1, ADGRF1, INTU, KYNU, CCDC169, NXNL2, ZC3H11D, CFAP69, CSMD3, MIPOL1, PARP15, FRK, GALR1, PCDHA4, GSTO2, NIBAN3, MTRFR, TRAPPC3L, HTN1,
TMEM212, BLOC1S6, TBC1D8B, GNRHR2, ZNF471, ZNF670-ZNF695, FAM228B, PPIAL4G, FCRL5, ANKRD36BP2, ASTN2, FAM241A, AL023806.1, OR11A1, TMEM45A, SRD5A1, KPNA5, HLA-DQA1, SLFN12L, ZSCAN30, CCDC125, ASB3, ORC4, SULT1B1, ACSM2A,
WDPCP, FSIP2, ODF2L, IQCF3, GOLGA6L22, KCNV1, TCAF2, ZNF519, EFCAB6, PLA2G4D, CYP46A1, EPPIN, CCDC30, TEX9, REXO1L1P, RP11-153M7.3, CYSLTR1, FTO, KSR2, SHC4, CFAP54, KIAA2012, SPATA6L, STK33, DELEC1,
CYB5R4, C4orf36, RP11-749H20.3, CTD-2311M21.2, GABRG3, KIAA1328, XRCC2, MOBP, FAM9B, SULT1C5P, WTIP, PGBD2, FAM221A, NOPCHAP1, HYDIN, ATXN3, INO80C, TESPA1, RP11-10O17.1, MORC4, LCLAT1, AC008132.13, LDHAL6CP, ABHD12B, DCDC1,
UNC80, ATP10B, CLN5, C4BPB, IGFL4, ZDHHC15, ANKRD20A3P, RP11-536C10.3, RP11-526D8.7, NME7, RPAP2, CYP3A5, OLA1P3, OPHN1, KIR3DX1, EYS, NOS2P3, RP11-74M13.4, AC073065.3, FBXO15, RP11-153I24.5, ABCC13, DNAH7, RP11-308D16.2, SLC27A5,
RGSL1, WHAMMP2, TPH2, SKINT1L, RP11-307A17.2, CYB5R5, MTCO1P1, SCN1A, ADH4, ATP9B, HTN3, EFCAB3, TOGARAM2, UTS2B, SFT2D2, B3GAT1, DYNAP, RASEF, FAM135B, B4GALNT2, MYT1L, GRIN2B, CPN2, AC009299.4, ARHGAP15,
CLLU1, GLB1L3, HELB, OFCC1, CALB1, C12orf76, TBC1D32, AP002962.1, RFX4, OPRM1, UGT8, ROCK1P1, GLIPR1L2, NPFFR1, PACRGL, CNGB3, ANKRD20A8P, SLC9A4, TCP10L3, OR7D2, SLC22A25, GRAMD4P3, CDKL5, CCDC144A, PATE4,
AC008072.1, CEP43, PCSK5, EFHC1, KMO, SLCO1A2, RDH16, XKR9, SCIN, TCTN1, ZKSCAN3, SCML4, SLC19A4P, KIF6, ABCA13, RILPL2, RP11-169L17.3, PIWIL1, AMER2, FBXO24, ST8SIA3, ZNF480, ADAMTSL3, HERC2P8, PIK3C2G,
HSD17B2, SCGB3A2, XKR4, MROH2B, PRDM7, C8orf34, FGF13, SHISA9, RP11-341D18.2, UGT2A1, RP11-241F15.3, USP17L11, SPEF2, SUCLG2P4, FOXD4L5, HERC2P5, ZNF788P, MTCO3P39, WHAMMP3, ITK, GYG2P1, SFTPB, SLC14A2, PDE6A, FOXL2NB,
METTL21A, APOL4, TOPAZ1, CRYBB2P1, RP1-274L7.4, REDIC1, TMCO5A, CDC27P1, ANXA13, ZNF72BP, RP11-455G16.1, ZNF37BP, CHIAP2, RP11-460G11.2, CFAP65, DSG4, PLEKHD1, CA5A, SACK1F, BOD1L2, ADAM32, ATP5MGL, VN2R3P, OR4A14P, AC105342.1,
FAM47E, GABRG1, SSX6P, CHRNA7, HTRA4, BORCS8, LINC02898, RAB6C-AS1, ZBTB8B, RP5-1000K24.2, NPAP1, L2HGDH, ADAM29, SPINK9, DLGAP2, LRTM3, CDC27P3, CCDC148, MORC1, C2orf81, RAD51D, ARHGAP42P5, CDH7, SCD5, HRG,
DPY19L2P2, SLC6A14, TEX13C, STPG2, GP2, MGAT4C, SLC6A20, SPTLC3, VN1R7P, PDZD9, SSTR2, SEMG2, SIGLEC8, MGAT4D, OR52A1, GRID2, C12orf60, RP11-331G2.6, AC008565.1, EXD1, C1orf141, CD226, ARHGAP42P4, ST18, ADGRG4
